# Lung_not_cancer_Golpon04_150genes

Organism: Homo sapiens
Source: GeneSigDB
Tissue: Lung not cancer
Study organism: Human
Platform: affy_HuGeneFL
Source paper: PMID 15284076, Figure11

Figure 1: Relatedness of the 15 lung samples and relative expression levels for each gene in each sample based on the 150-gene signature

Genes (120):
- AARS1 (alanyl-tRNA synthetase 1)
- ACP2 (acid phosphatase 2, lysosomal)
- ACVRL1 (activin A receptor like type 1)
- ACY1 (aminoacylase 1)
- AGTR1 (angiotensin II receptor type 1)
- ALCAM (activated leukocyte cell adhesion molecule)
- ALDH4A1 (aldehyde dehydrogenase 4 family member A1)
- ALDH5A1 (aldehyde dehydrogenase 5 family member A1)
- AOX1 (aldehyde oxidase 1)
- ARPC1B (actin related protein 2/3 complex subunit 1B)
- ARPC2 (actin related protein 2/3 complex subunit 2)
- ARSD (arylsulfatase D)
- ATP5F1A (ATP synthase F1 subunit alpha)
- ATP5F1D (ATP synthase F1 subunit delta)
- ATP5PF (ATP synthase peripheral stalk subunit F6)
- BAD (BCL2 associated agonist of cell death)
- BECN1 (beclin 1)
- BRPF1 (bromodomain and PHD finger containing 1)
- CANX (calnexin)
- CD74 (CD74 molecule)
- CDK4 (cyclin dependent kinase 4)
- CLTC (clathrin heavy chain)
- COL5A1 (collagen type V alpha 1 chain)
- COPS5 (COP9 signalosome subunit 5)
- COX5A (cytochrome c oxidase subunit 5A)
- COX6C (cytochrome c oxidase subunit 6C)
- COXFA4 (cytochrome c oxidase associated subunit FA4)
- DBI (diazepam binding inhibitor, acyl-CoA binding protein)
- DHODH (dihydroorotate dehydrogenase (quinone))
- DLD (dihydrolipoamide dehydrogenase)
- DSTN (destrin, actin depolymerizing factor)
- EBNA1BP2 (EBNA1 binding protein 2)
- EFNB1 (ephrin B1)
- EIF2S2 (eukaryotic translation initiation factor 2 subunit beta)
- ETFA (electron transfer flavoprotein subunit alpha)
- FHL1 (four and a half LIM domains 1)
- FKBP1A (FKBP prolyl isomerase 1A)
- FKBP2 (FKBP prolyl isomerase 2)
- GARS1 (glycyl-tRNA synthetase 1)
- GCDH (glutaryl-CoA dehydrogenase)
- GOT2 (glutamic-oxaloacetic transaminase 2)
- GTF3A (general transcription factor IIIA)
- GYPC (glycophorin C (Gerbich blood group))
- GYS1 (glycogen synthase 1)
- H2AZ1 (H2A.Z variant histone 1)
- HDGF (heparin binding growth factor)
- HK1 (hexokinase 1)
- HLA-DMA (major histocompatibility complex, class II, DM alpha)
- IFNGR1 (interferon gamma receptor 1)
- IL2RG (interleukin 2 receptor subunit gamma)
- IMPDH2 (inosine monophosphate dehydrogenase 2)
- IQGAP1 (IQ motif containing GTPase activating protein 1)
- IRAK1 (interleukin 1 receptor associated kinase 1)
- ITPK1 (inositol-tetrakisphosphate 1-kinase)
- LAMA2 (laminin subunit alpha 2)
- LBR (lamin B receptor)
- LDHB (lactate dehydrogenase B)
- LGALS2 (galectin 2)
- LGALS9 (galectin 9)
- LRPPRC (leucine rich pentatricopeptide repeat containing)
- MAP3K3 (mitogen-activated protein kinase kinase kinase 3)
- MAP4 (microtubule associated protein 4)
- MARK3 (microtubule affinity regulating kinase 3)
- MDH1 (malate dehydrogenase 1)
- MYLK (myosin light chain kinase)
- MYO1C (myosin IC)
- NAB1 (NGFI-A binding protein 1)
- NDUFV2 (NADH:ubiquinone oxidoreductase core subunit V2)
- NEDD8 (NEDD8 ubiquitin like modifier)
- NFIB (nuclear factor I B)
- NUCB1 (nucleobindin 1)
- NUP88 (nucleoporin 88)
- PDAP1 (PDGFA associated protein 1)
- PDHA1 (pyruvate dehydrogenase E1 subunit alpha 1)
- PEPD (peptidase D)
- PGAM1 (phosphoglycerate mutase 1)
- PGC (progastricsin)
- PLCB2 (phospholipase C beta 2)
- PMP22 (peripheral myelin protein 22)
- POLB (DNA polymerase beta)
- POLD2 (DNA polymerase delta 2, accessory subunit)
- PON2 (paraoxonase 2)
- PRDX3 (peroxiredoxin 3)
- PSMA1 (proteasome 20S subunit alpha 1)
- PSMC1 (proteasome 26S subunit, ATPase 1)
- PSMC3 (proteasome 26S subunit, ATPase 3)
- PSMD1 (proteasome 26S subunit, non-ATPase 1)
- PSMD4 (proteasome 26S subunit ubiquitin receptor, non-ATPase 4)
- PTDSS1 (phosphatidylserine synthase 1)
- PTPRJ (protein tyrosine phosphatase receptor type J)
- PWP1 (PWP1 homolog, endonuclein)
- RAB5C (RAB5C, member RAS oncogene family)
- RABGGTB (Rab geranylgeranyltransferase subunit beta)
- RAC1 (Rac family small GTPase 1)
- RB1 (RB transcriptional corepressor 1)
- RPL17 (ribosomal protein L17)
- RPL21 (ribosomal protein L21)
- RPS24 (ribosomal protein S24)
- SARS1 (seryl-tRNA synthetase 1)
- SDHC (succinate dehydrogenase complex subunit C)
- SET (SET nuclear proto-oncogene)
- SLC25A10 (solute carrier family 25 member 10)
- SLC25A5 (solute carrier family 25 member 5)
- SMARCD2 (SWI/SNF related BAF chromatin remodeling complex subunit D2)
- SMS (spermine synthase)
- SNRPB2 (small nuclear ribonucleoprotein polypeptide B2)
- SPARC (secreted protein acidic and cysteine rich)
- SPARCL1 (SPARC like 1)
- SRP9 (signal recognition particle 9)
- SSBP1 (single stranded DNA binding protein 1)
- SSRP1 (structure specific recognition protein 1)
- STAB1 (stabilin 1)
- TCF4 (transcription factor 4)
- TCOF1 (treacle ribosome biogenesis factor 1)
- THRA (thyroid hormone receptor alpha)
- TIGD1 (tigger transposable element derived 1)
- UMPS (uridine monophosphate synthetase)
- USP13 (ubiquitin specific peptidase 13)
- VBP1 (VHL binding protein 1)
- VDR (vitamin D receptor)
